Organism: Saccharomyces cerevisiae S288C
Source: Alliance of Genome Resources disease annotations
Evidence codes: IEA electronic annotation

Associated genes (3):
- NPP1 (nucleotide diphosphatase/phosphodiesterase NPP1): implicated via orthology, IEA based on ENPP1 (Hsa)
- SCH9 (serine/threonine protein kinase SCH9): marker via orthology, IEA based on AKT1 (Hsa)
- NPP2 (nucleotide diphosphatase/phosphodiesterase NPP2): implicated via orthology, IEA based on ENPP1 (Hsa)

Further genes annotated to more specific terms (104):
PBS2, STE7, HHT2, ABF2, PAH1, PHO90, RAS1, FUS3, RCH1, IDP3, PHO87, EFT1, RPL33A, YFH1, PKC1, TRS20, ATG7, RAD57, RPH1, MET12, CAC2, CAK1, RPL13A, IRC5, UBP8,
PNS1, ARP3, SEC15, MSS4, RGD2, YAF9, RCK2, HOS2, MHT1, CTS2, RUB1, MUP1, EFT2, YPR003C, LCB4, TDA5, POL2, SBA1, HSL7, RAD2, RPL13B, YVC1, MET13, MUP3, GIS1,
IRA2, GTT2, FKH1, FMS1, SRO7, POP1, GLE1, HHT1, VPS1, MET14, RPL33B, TEP1, MGT1, TOR1, MET3, STE6, RPL5, TDH3, NMA111, ECM5, RAS2, IRA1, IDP2, IDP1, JHD2,
DNL4, PRE3, PHO91, QNS1, KAR2, LCB5, IKI3, TOR2, RAD3, SEC4, PSD1, DFG10, TOS3, ATG8, TDH2, KSS1, MRE11, SME1, HST2, YNK1, FUN26, VPS30, SRO77, TUB2, YDL114W,
DED1, UTP10, RAD10, TDH1

Disease: spinal disease
A bone disease that is located in the spine.
Identifier: DOID:0060564
Synonyms: spinal diseases
Parent terms: is a bone disease
Child terms with annotated genes: atelosteogenesis (1); lethal congenital contracture syndrome (3); chronic recurrent multifocal osteomyelitis (2); autosomal recessive cerebral arteriopathy with subcortical infarcts and leukoencephalopathy 2 (1); spondyloepimetaphyseal dysplasia (12); X-linked spondyloepiphyseal dysplasia tarda (1); spondylosis (1); high grade glioma (77); spondylitis (5); Spinal Curvatures (7); Spinal Osteophytosis (1); Ossification of Posterior Longitudinal Ligament (2)
